# muscular dystrophy, congenital, with cataracts and impaired intellectual development

Organism: Homo sapiens
Source: GenCC gene-disease validity submissions

Genes (1):
- INPP5K (inositol polyphosphate-5-phosphatase K): strong (autosomal recessive, Ambry Genetics); strong (autosomal recessive, Labcorp Genetics (formerly Invitae)) PMID:28190456 PMID:28190459; strong (autosomal recessive, G2P) PMID:28190456 PMID:28190459; strong (autosomal recessive, PanelApp Australia) PMID:28190456 PMID:28190459; 1 more

Identifier: MONDO:0024607
